# benign meningioma

Organism: Homo sapiens
Source: Harmonizome dataset DISEASES Text-mining Gene-Disease Association Evidence Scores
Set type: disease
Association: gene-disease associations from automated text-mining of biomedical literature
Measurement: association by text-mining

Genes (57):
ARHGAP28, EGFL6, FAM107A, LMO3, FAT3, MLPH, NF2, CKS2, HSD17B1P1, MEN1, NT5C2, C1QBP, UBE2C, SERPINF1, AOX1, FBLN1, PDGFD, CSTA, CDKN2C, CXCR6, ENAM, SYNPO, CXCL16, BCL2L11, MN1,
PGM1, ZBTB16, GPX3, MMP11, FECH, CX3CL1, HGF, CDKN2B, PGR, CTSL, MMP2, CX3CR1, AGO2, WRN, TERT, DECR1, TIMP3, FASN, PTEN, TAP1, CCNB1, TGFB2, MKI67, TP53, LOX,
CTSS, PCNA, TNC, AKT1, CDKN2A, RAC3, RAC1
